# Endothelial Cell Proliferation

Organism: Homo sapiens
Source: miEAA, TAM Function precursor

microRNAs (6):
hsa-mir-223, hsa-mir-23b, hsa-mir-152, hsa-mir-449a, hsa-mir-125a, hsa-mir-433
